gzmb
Homo sapiens, Harmonizome dataset GeneRIF Biological Term Annotations

granzyme B (granzyme 2, cytotoxic T-lymphocyte-associated serine esterase 1). Cytolytic T lymphocytes (CTL) and natural killer (NK) cells share the remarkable ability to recognize, bind, and lyse specific target cells. They are thought to protect their host by lysing cells bearing on their surface 'nonself' antigens, usually peptides or proteins resulting from infection by intracellular pathogens. The protein encoded by this gene is crucial for the rapid induction of target cell apoptosis by CTL in cell-mediated immune response. [provided by RefSeq, Jul 2008] (NCBI Entrez Gene Database, 3002)

Set type: biological term
Association: gene-biological term associations from literature-supported statements describing functions of genes
Measurement: association by literature curation

Genes (14):
- GZMB (granzyme B)
- PRF1 (perforin 1)
- IL1RN (interleukin 1 receptor antagonist)
- TNFSF10 (TNF superfamily member 10)
- CLK1 (CDC like kinase 1)
- UNC13D (unc-13 homolog D)
- GZMA (granzyme A)
- MIR27A (microRNA 27a)
- CCR5 (C-C motif chemokine receptor 5)
- TNFAIP3 (TNF alpha induced protein 3)
- RAB27A (RAB27A, member RAS oncogene family)
- GZMH (granzyme H)
- IFI27 (interferon alpha inducible protein 27)
- BTG1 (BTG anti-proliferation factor 1)
